GOLGA6L7 (Homo sapiens): relations recorded in curated interaction databases

GOLGA6L7 interacts with RIGI (BioGRID) [PMID 32513696].